Set: Positive Regulation of Pyroptotic Inflammatory Response (GO:0140639)
Species: Homo sapiens
Database: Enrichr library GO Biological Process 2026
Set type: genes annotated to a Gene Ontology biological process
Resource: http://www.geneontology.org/

Genes (9):
- TRAF2 (TNF receptor associated factor 2)
- GBP5 (guanylate binding protein 5)
- ZDHHC5 (zDHHC palmitoyltransferase 5)
- GBP3 (guanylate binding protein 3)
- GBP2 (guanylate binding protein 2)
- GBP1 (guanylate binding protein 1)
- TRAF1 (TNF receptor associated factor 1)
- CASP3 (caspase 3)
- ZDHHC9 (zDHHC palmitoyltransferase 9)
